Organism: Danio rerio
Source: Alliance of Genome Resources disease annotations
Evidence codes: IEA electronic annotation

Associated genes (1):
- lss (lanosterol synthase (2,3-oxidosqualene-lanosterol cyclase)): implicated via orthology, IEA based on LSS (Hsa)

Disease: cataract 44
A cataract that has material basis in homozygous mutation in the LSS gene on chromosome 21q22.
Identifier: DOID:0110267
Synonyms: congenital cataract-44; CTRCT44; total early-onset cataract
Parent terms: is a autosomal recessive disease; is a cataract
